# valine-tRNA ligase activity

Organism: Aspergillus nidulans FGSC A4
Source: Gene Ontology annotations
Aspect: molecular function
Evidence codes: IBA biological aspect of ancestor; IEA electronic annotation

Catalysis of the reaction: L-valine + ATP + tRNA(Val) = L-valyl-tRNA(Val) + AMP + diphosphate + 2 H+.

Genes annotated directly (1):
- ANIA_10195 (valine--tRNA ligase): enables, IBA; IEA

Identifier: GO:0004832
Synonyms: valyl-tRNA synthetase activity
Parent terms: is a aminoacyl-tRNA ligase activity
